Heart - Left Ventricle Female 20-29
Homo sapiens, Enrichr library GTEx Tissues V8 2023

Set type: genes expressed above or below average in a tissue or tissue sample
Resource: https://gtexportal.org/home/

Up-regulated or higher (100):
- ACO2 (aconitase 2)
- ACTC1 (actin alpha cardiac muscle 1)
- ANKRD1 (ankyrin repeat domain 1)
- ASB18 (ankyrin repeat and SOCS box containing 18)
- B3GALT2 (beta-1,3-galactosyltransferase 2)
- BSG (basigin (Ok blood group))
- BZW2 (basic leucine zipper and W2 domains 2)
- CASQ2 (calsequestrin 2)
- CCDC141 (coiled-coil domain containing 141)
- CDH2 (cadherin 2)
- CKMT2 (creatine kinase, mitochondrial 2)
- COX5A (cytochrome c oxidase subunit 5A)
- COX7B (cytochrome c oxidase subunit 7B)
- CPT1B (carnitine palmitoyltransferase 1B)
- CRYAB (crystallin alpha B)
- CSRP3 (cysteine and glycine rich protein 3)
- CYP2J2 (cytochrome P450 family 2 subfamily J member 2)
- DAND5 (DAN domain BMP antagonist family member 5)
- DECR1 (2,4-dienoyl-CoA reductase 1)
- EIF1B (eukaryotic translation initiation factor 1B)
- ERVMER34-1 (endogenous retrovirus group MER34 member 1, envelope)
- FABP3 (fatty acid binding protein 3)
- FGF18 (fibroblast growth factor 18)
- FHL2 (four and a half LIM domains 2)
- FHOD3 (formin homology 2 domain containing 3)
- FITM2 (fat storage inducing transmembrane protein 2)
- FLNC (filamin C)
- GJA3 (gap junction protein alpha 3)
- GOT1 (glutamic-oxaloacetic transaminase 1)
- HADHB (hydroxyacyl-CoA dehydrogenase trifunctional multienzyme complex subunit beta)
- HOGA1 (4-hydroxy-2-oxoglutarate aldolase 1)
- HRC (histidine rich calcium binding protein)
- HSPB3 (heat shock protein family B (small) member 3)
- HSPB7 (heat shock protein family B (small) member 7)
- IGSF5 (immunoglobulin superfamily member 5)
- ITGB1BP2 (integrin subunit beta 1 binding protein 2)
- LAPTM4B (lysosomal protein transmembrane 4 beta)
- LARGE1 (LARGE xylosyl- and glucuronyltransferase 1)
- LRRC10 (leucine rich repeat containing 10)
- LSMEM2 (leucine rich single-pass membrane protein 2)
- MDH1 (malate dehydrogenase 1)
- MFN2 (mitofusin 2)
- MLYCD (malonyl-CoA decarboxylase)
- MPC1 (mitochondrial pyruvate carrier 1)
- MT1HL1 (metallothionein 1H like 1)
- MTUS2 (microtubule associated scaffold protein 2)
- MYBPC3 (myosin binding protein C3)
- MYH7 (myosin heavy chain 7)
- MYH7B (myosin heavy chain 7B)
- MYL12A (myosin light chain 12A)
- MYL2 (myosin light chain 2)
- MYL3 (myosin light chain 3)
- MYOM1 (myomesin 1)
- MYOM2 (myomesin 2)
- MYOZ2 (myozenin 2)
- MYZAP (myocardial zonula adherens protein)
- NDUFA1 (NADH:ubiquinone oxidoreductase subunit A1)
- NDUFS6 (NADH:ubiquinone oxidoreductase subunit S6)
- NEBL (nebulette)
- NKX2-5 (NK2 homeobox 5)
- NMRK2 (nicotinamide riboside kinase 2)
- NUDT4 (nudix hydrolase 4)
- OGDH (oxoglutarate dehydrogenase)
- OXCT1 (3-oxoacid CoA-transferase 1)
- PDE1C (phosphodiesterase 1C)
- PDHA1 (pyruvate dehydrogenase E1 subunit alpha 1)
- PDLIM5 (PDZ and LIM domain 5)
- PKP2 (plakophilin 2)
- PLCL1 (phospholipase C like 1 (inactive))
- PLN (phospholamban)
- POPDC2 (popeye domain cAMP effector 2)
- PTDSS1 (phosphatidylserine synthase 1)
- RBM20 (RNA binding motif protein 20)
- RD3L (RD3 like)
- RYR2 (ryanodine receptor 2)
- SCN10A (sodium voltage-gated channel alpha subunit 10)
- SCN5A (sodium voltage-gated channel alpha subunit 5)
- SDHA (succinate dehydrogenase complex flavoprotein subunit A)
- SGCG (sarcoglycan gamma)
- SLC25A4 (solute carrier family 25 member 4)
- SLC41A1 (solute carrier family 41 member 1)
- SLC4A3 (solute carrier family 4 member 3)
- SLC8A1 (solute carrier family 8 member A1)
- SMPX (small muscle protein X-linked)
- SMYD1 (SET and MYND domain containing 1)
- SMYD2 (SET and MYND domain containing 2)
- SRL (sarcalumenin)
- ST8SIA2 (ST8 alpha-N-acetyl-neuraminide alpha-2,8-sialyltransferase 2)
- SYNPO2L (synaptopodin 2 like)
- TECRL (trans-2,3-enoyl-CoA reductase like)
- TENM2 (teneurin transmembrane protein 2)
- TNNI3 (troponin I3, cardiac type)
- TNNI3K (TNNI3 interacting kinase)
- TNNT2 (troponin T2, cardiac type)
- TPM1 (tropomyosin 1)
- TRIM55 (tripartite motif containing 55)
- UQCRC1 (ubiquinol-cytochrome c reductase core protein 1)
- UQCRHL (ubiquinol-cytochrome c reductase hinge protein like)
- XIRP1 (xin actin binding repeat containing 1)
- XPR1 (xenotropic and polytropic retrovirus receptor 1)
